GO term: response to retinoic acid
Species: Sus scrofa
Database: Gene Ontology annotations
Description: Any process that results in a change in state or activity of a cell or an organism (in terms of movement, secretion, enzyme production, gene expression, etc.) as a result of a retinoic acid stimulus.
Identifier: GO:0032526
Synonyms: response to vitamin A acid
Parent terms: is a response to lipid; is a response to oxygen-containing compound
Child terms with annotated genes: cellular response to retinoic acid (22)
Aspect: biological process
Evidence codes: IEA electronic annotation; ISS sequence or structural similarity

Genes annotated directly (1):
- CTSH (cathepsin H): involved in, ISS; IEA

Genes annotated directly: involved in, IEA (13):
- ACER2 (alkaline ceramidase 2)
- ASCL1 (achaete-scute family bHLH transcription factor 1)
- CDKN2D (cyclin dependent kinase inhibitor 2D)
- GATA4 (GATA binding protein 4)
- GATA6 (GATA binding protein 6)
- HSD17B2 (hydroxysteroid 17-beta dehydrogenase 2)
- RARA (retinoic acid receptor alpha)
- RARG (retinoic acid receptor gamma)
- RBP4 (retinol binding protein 4)
- RXRA (retinoid X receptor alpha)
- TIE1 (tyrosine kinase with immunoglobulin like and EGF like domains 1)
- TMEM161A (transmembrane protein 161A)
- TRIM16 (tripartite motif containing 16)

Further genes annotated to more specific terms (21):
- PTK2B (protein tyrosine kinase 2 beta)
- TWF2 (twinfilin actin binding protein 2)
- BRINP1 (BMP/retinoic acid inducible neural specific 1)
- RET (ret proto-oncogene)
- PTK6 (protein tyrosine kinase 6)
- BRINP2 (BMP/retinoic acid inducible neural specific 2)
- BRINP3 (BMP/retinoic acid inducible neural specific 3)
- CREB1 (cAMP responsive element binding protein 1)
- SOX9 (SRY-box transcription factor 9)
- CYP26B1 (cytochrome P450 family 26 subfamily B member 1)
- HTRA2 (HtrA serine peptidase 2)
- ATM (ATM serine/threonine kinase)
- TESC (tescalcin)
- ABCA1 (ATP binding cassette subfamily A member 1)
- OSR1 (odd-skipped related transcription factor 1)
- RXRB (retinoid X receptor beta)
- AQP1 (aquaporin 1)
- ABL2 (ABL proto-oncogene 2, non-receptor tyrosine kinase)
- PTK7 (protein tyrosine kinase 7 (inactive))
- STRA8 (stimulated by retinoic acid 8)
- SNW1 (SNW domain containing 1)
